# CTD-2545M3.8

Organism: Homo sapiens
Source: miEAA, NPInter mature

microRNAs (4):
- hsa-miR-490-3p
- hsa-miR-133b
- hsa-miR-665
- hsa-miR-31-5p
